Organism: Saccharomyces cerevisiae S288C
Source: Gene Ontology annotations
Aspect: cellular component
Evidence codes: IBA biological aspect of ancestor; IDA direct assay; IPI physical interaction

Genes annotated directly (3):
- DIG1 (Dig1p): part of, IDA PMID:16782869; IPI PMID:16782869
- STE12 (homeodomain family transcription factor STE12): part of, IDA PMID:16782869; IPI PMID:16782869; IBA
- DIG2 (Dig2p): part of, IDA PMID:16782869; IPI PMID:16782869

GO term: Ste12p-Dig1p-Dig2p complex
A multiprotein complex that is involved in the transcription regulation of mating genes in the yeast S. cerevisiae.
Identifier: GO:1990526
Parent terms: is a protein-containing complex
